detection of mechanical stimulus involved in sensory perception of touch
Drosophila melanogaster, Gene Ontology annotations

The series of events involved in the perception of touch in which a mechanical stimulus is received and converted into a molecular signal.

Identifier: GO:0050976
Synonyms: perception of touch, detection of mechanical stimulus; perception of touch, sensory detection of mechanical stimulus; perception of touch, sensory transduction of mechanical stimulus; sensory detection of mechanical stimulus during perception of touch; sensory transduction of mechanical stimulus during perception of touch; tactition, sensory detection of mechanical stimulus
Parent terms: is a detection of mechanical stimulus involved in sensory perception; part of sensory perception of touch
Aspect: biological process
Evidence codes: IGI genetic interaction; IMP mutant phenotype

Genes annotated directly (5):
- brv1 (brivido-1): involved in, IMP PMID:29617663
- Dscam1 (Down syndrome cell adhesion molecule 1): involved in, IGI with Fmr1 PMID:23666178
- Fmr1 (Fragile X messenger ribonucleoprotein 1): involved in, IMP PMID:23666178
- nompC (no mechanoreceptor potential C): involved in, IMP PMID:23222543; IMP PMID:32761438
- nan (nanchung): involved in, IMP PMID:27641708; IMP PMID:32761438
